Organism: Mus musculus
Source: CellMarker 2.0
Tissue: Anorectal junction
Condition: normal

Marker genes (1):
- Krt10 (keratin 10): experiment (PMID 33980830)

Cell type: Transition zone suprabasal cell, Anorectal junction
Papers: A stem cell population at the anorectal junction maintains homeostasis and participates in tissue regeneration. Nature communications 2021 (PMID 33980830)
